Organism: Homo sapiens
Source: miEAA, GO Annotations indirect mature

microRNAs (12):
- hsa-miR-25-5p
- hsa-miR-4324
- hsa-miR-658
- hsa-miR-6761-5p
- hsa-miR-6086
- hsa-miR-377-5p
- hsa-miR-455-3p
- hsa-miR-6516-5p
- hsa-miR-93-3p
- hsa-miR-6807-5p
- hsa-miR-6499-3p
- hsa-let-7a-5p

microRNA set: N6-(1,2-dicarboxyethyl)AMP AMP-lyase (fumarate-forming) activity (GO:0004018)
